intercalated disc
Xenopus tropicalis, Gene Ontology annotations

A complex cell-cell junction at which myofibrils terminate in cardiomyocytes; mediates mechanical and electrochemical integration between individual cardiomyocytes. The intercalated disc contains regions of tight mechanical attachment (fasciae adherentes and desmosomes) and electrical coupling (gap junctions) between adjacent cells.

Identifier: GO:0014704
Synonyms: intercalated disk
Parent terms: is a cell-cell contact zone
Aspect: cellular component
Evidence codes: IBA biological aspect of ancestor; IEA electronic annotation

Genes annotated directly (7):
- cxadr (CXADR, Ig-like cell adhesion molecule): is active in, IBA
- kcna5 (potassium channel, voltage gated shaker related subfamily A, member 5): is active in, IBA
- cdh2 (cadherin 2): is active in, IBA
- pkp2 (plakophilin 2): located in, IEA | is active in, IBA
- scn5a (sodium channel, voltage gated, type V alpha subunit): located in, IEA
- xirp1 (xin actin binding repeat containing 1): located in, IEA
- fermt2 (FERM domain containing kindlin 2): located in, IEA
